OMIM Gene-Disease Associations
Organism: Homo sapiens
Source: Harmonizome
Disease- or phenotype-causing gene mutations for heritable human diseases or phenotypes curated from biomedical publications

retinal cone dystrophy 3b: KCNV2
thrombocytopenia with beta-thalassemia, x-linked: GATA1
joubert syndrome 7: RPGRIP1L
{dementia, vascular, susceptibility to}: TNF
acrodysostosis 1, with or without hormone resistance: PRKAR1A
febrile seizures, familial, 3a: SCN1A
hemophagocytic lymphohistiocytosis, familial, 2: PRF1
{psoriasis susceptibility 7}: IL23R
retinitis pigmentosa with or without situs inversus: ARL2BP
deafness, x-linked 3: DFNX3
tetra-amelia, autosomal recessive: WNT3
parathyroid adenoma, somatic: MEN1
cerebral cavernous malformations-2: CCM2
neurocutaneous melanosis, somatic: NRAS
spastic paraplegia 36, autosomal dominant: SPG36
eosinophilia, familial: EOS
mental retardation, x-linked 93: BRWD3
{thyroid carcinoma, hurthle cell}: NDUFA13
retinal dystrophy, early-onset, and pituitary dysfunction: OTX2
nephronophthisis 1, juvenile: NPHP1
cataract 11, syndromic: PITX3
arthrogryposis, renal dysfunction, and cholestasis 1: VPS33B
aldosterone to renin ratio raised: CYP11B2
alzheimer disease-7: AD7
{insulin resistance, susceptibility to}: PTPN1
maturity-onset diabetes of the young 6: NEUROD1
spinocerebellar ataxia, autosomal recessive 10: ANO10
mitochondrial respiratory chain complex ii deficiency: SDHA
split-hand/foot malformation with long bone deficiency 3: SHFLD3
mental retardation, autosomal dominant 12: ARID1B
